PMC9314400-41467 2022 31950 MOESM12 ESM.xlsx-C4FB non-DM DEGs-Unnamed 0 DMPK
Homo sapiens, Enrichr library Rummagene kinases

Study: PMC9314400
Set type: gene sets mined from supplementary tables of open-access papers
Resource: https://rummagene.com/

Genes (1176):
H2AZ1, FAM114A1, NME1, LITAF, PFN1, KCNMA1, ALDH1A1, CDKN2A, HSPA1B, ANXA4, SNAPC2, STEAP1, YIF1A, SSR4, FILIP1L, ITPR3, EMD, NRIP1, ARPC1B, IGFBP6, TSC22D3, COPZ2, CFD, LHFPL6, NME4,
DPT, PLCL2, GLUL, CCDC71L, IFRD1, NDRG2, FGF10, RGN, HNRNPCL2, METRNL, ADGRL3, DYNLRB1, PHYHIP, MYBL1, NAMPT, FAT1, FHL1, GBP2, HS3ST1, SAT1, IL34, EIF4A2, RTRAF, ZBTB21, AHI1,
KITLG, SYAP1, FAH, PDGFRB, DLX5, VMP1, CCNL1, HPD, DDX21, UBE2S, HNRNPCL1, HMGN3, MMP2, PSMA7, SRRM1, F2R, GINM1, AGPAT5, HSPH1, SERPING1, COL8A2, LRP1, FBLN5, TMEM100, PTP4A1,
SMTNL2, SPATA6, CWF19L2, PHLDB2, MCOLN3, NR1H2, ATP5F1EP2, NEDD9, ZNF521, DDX5, RSRC2, HAS2, CD109, IL33, USP10, CPM, ARPC3, GJA1, FTH1, PCOLCE2, GAA, ESYT2, HNRNPA0, TSPAN18, CYP1B1,
MGP, CXCL12, PDE4DIP, TOP1, BSDC1, TPM1, APOD, ERC1, PTPN11, RANBP2, ATRX, CCN1, TM4SF1, MT-ATP6, SERPINF2, NET1, H2AJ, PDLIM2, HYCC1, BHLHE41, AOPEP, APOE, EIF2AK2, TCEAL7, GAPDH,
CES1P1, N4BP2L2, KLF9, APOC1, PPP2R3A, ATP6V0B, G0S2, SAA2, TNFRSF12A, DAD1, PHLDA3, STOM, IER3, UBC, NR4A3, THBS2, HOOK1, ZC3H13, MPHOSPH8, RRAS, MYH9, CIRBP, OMD, COL8A1, ADAMTS1,
PLEC, IFI27L1, PYCARD, RNF150, RHOBTB3, RGS3, NTAN1, SPARC, KTN1, S100A13, SOD3, NFKBIZ, DAB2, COL1A1, BEX2, MKX, MT2A, TSC22D2, CRTAC1, SULF2, PARVB, CSPG4, ZFR, DEK, SSC5D,
PMAIP1, ABHD14B, LAMTOR2, CREM, EMB, SSR3, SH3BGRL3, HSD3B7, HNRNPCL4, KDELR3, GSTM3, GFPT2, CRIP2, RHOU, PID1, COXFA4, COL4A2, MAN1C1, PCDH17, PPIG, DPM3, TIPARP, TNXB, RBM39, YTHDC1,
AKAP9, TNS3, MAPK10, CRIM1, EBF1, SLIT2, FOS, H3-3A, CHAD, ARRDC3, BIRC3, HLA-DRB5, SGMS2, ARL4C, NPC2, CSTB, HNRNPA1L3, DPP4, CCDC59, TIMP2, FRA10AC1, FAM3C, MT-ND5, GRN, PDK4,
SAV1, RB1CC1, GATM, CDC42EP4, IER2, PRKCA, SEC61B, RABAC1, RTL8A, SRRM2, BASP1, IGFBP5, COL5A2, NUCLEOLIN, MRPL41, RBPMS, DNAJC1, ITPA, IFI27, ACOT9, KDM6B, PHGDH, MT-ND2, PGF, MPG,
PIM1, GNG5, MCL1, NFIA, TMEM208, FAM107A, MYL12A, CLEC11A, COL11A1, FAM89B, TSKU, ARGLU1, SSBP2, LRRN4CL, STAT3, HTATSF1, ATP1B1, PPP1R15B, MYDGF, CD74, BGN, CRLF1, PDPN, PLD3, PPP1R3C,
TOB1, TXNIP, HSP90AB1, PRELID1, ARHGAP29, TUBA1C, MYH11, ASPN, ARL6IP1, BZW1, PLPP3, SLC39A13, CEBPB, KERA, TAPBPL, BAX, CCND2, FAM174C, MIA, ZCCHC17, SMYD4, ADAMTS2, SERPINB6, MGST3, EPS8,
CRABP1, SPATS2L, BBLN, CLVS2, CTSF, ESR1, TNFRSF1A, ANKRD11, IQGAP1, PPM1L, PKDCC, HNRNPU, DUSP1, NHERF2, VLDLR, GSTM1, ATRAID, PER1, PDLIM5, SIX1, RGS5, SPOCK1, ITGB5, GLIPR1, FGF7,
DDX3Y, SOD2, KRT7, RND3, SIX2, GLIPR2, SDC4, TMSB4X, RHOC, SMARCA1, PHACTR2, COL12A1, HSPB6, MAGED2, CPED1, GPC1, B4GAT1, SRPX, CHST2, EFNB2, OSGIN2, FRMD4B, SLC7A8, CSDE1, HSD11B2,
ISCU, PRXL2A, CCNG2, HNRNPC, C1S, LOX, FAM107B, TRPS1, IRX3, FAM177A1, RBMS3, COL3A1, CDC42EP5, PHYHD1, VIT, CHMP1B, MCRIP1, RUNX1, DDX3X, SLC19A2, CLTB, FAM133A, TXNDC17, POLR2L, WSB1,
SMIM29, GCC2, MARVELD1, BTG3, ING1, ITPR1, FKBP5, XAF1, CEBPZ, PLA2G2A, RHOB, PROS1, KCNN4, TXNDC9, SCARF2, GABARAPL3, EGR2, TCEAL3, TRIM38, ZBTB16, SLC4A7, SKIL, MAOA, WEE1, NFKBIA,
MXI1, ITGA1, NUDT11, MET, GULP1, ID3, IGF1, IER5L, PLEKHA5, FOXO3, LBR, LRRC17, PCMTD1, PSMB1, SORBS2, VCAN, STING1, RAB34, CDKN1A, HTRA1, GSTM5, S100A10, PRIMA1, PHPT1, MARCKSL1,
CILP, TXN, MYADM, SPART, MEDAG, CXXC5, MTSS1, NUCKS1, HOMER3, PDGFC, NFIC, RBM3, PSMD8, ABHD14A, PTGDS, LXN, PRP4K, ITM2A, TMSB10, PGRMC1, MSI2, ZNF704, SRD5A2, ADGRD1, MRPL18,
HLA-DRB4, ANTXR1, S100A6, TXNDC16, TSPYL2, FADS2, RIF1, CEP350, PGLS, ADH1C, MANF, SLC2A14, FGD5, MAFF, SHOX2, COMP, SVIP, PRELP, ECE1, NAALAD2, CPQ, NAV3, NTRK2, TRIB1, BBX,
HMGB2, COX7A2, SOCS1, QPRT, AMIGO2, CRYAB, ELANE, CAB39L, PAM, MYO1C, NBN, CD8B, PSMD7, ARF5, TMEM160, THSD4, JAM3, LGALS3, TMED9, ABCA8, SERTM1, ST13P4, EIF5A, ANXA1, VKORC1,
LSM7, MYO1D, SERPINF1, KHDRBS3, CLEC3B, XBP1, AQP1, FERMT2, PDCD5, ACIN1, ABLIM1, PDE8B, CYB5R3, VAMP2, H3-5, FBXW5, SELENOK, MLLT11, TCF4, LDB2, JMJD1C, TAGLN2, ABHD2, RAB2A, H6PD,
CD63, UQCRB, KLF3, DAPK2, FLCN, FAXDC2, ST3GAL4, HAPLN3, RTL8B, SLITRK4, IGFBP4, CALD1, EMP3, CLU, HS6ST2, OCIAD2, PRUNE2, FKBP1C, BAMBI, TRAPPC2L, ACTA2, SAA1, CD40, SERTAD1, ARHGAP28,
MYOC, GAS6, PTMS, PTTG1IP, LTBP2, FIBIN, PDCD7, FAM162B, ATP5MK, ELL2, ADM, TCEAL5, CDA, H1-0, SRM, BAG1, AGTRAP, GSTP1, IFITM2, PRG4, DNAJA1, FOXF1, PLXNB2, ST13, GSN,
SOCS3, ATP5F1E, OSR2, FMOD, FAM110B, STX12, GPX4, BMPER, NCAM1, USP47, CDKN1C, EIF1B, MYOF, TAGAP, PAPPA2, MT-CO1, ATL3, UAP1, ARID5B, SLC5A3, PLEKHF1, DCLK1, SELENOP, SPON2, GLT8D2,
CLTA, GUK1, ZBED3, RBP4, NDUFB7, NKTR, DYNLT1, MEOX1, PXDN, CCDC186, GGT5, SELENBP1, NR4A1, RNF167, RAD21, HSD17B13, VSIR, CCDC80, HSD11B1, TSC22D1, CAMK2N1, RNF24, ACKR3, FAM53C, HMGN1,
CA12, SLCO3A1, HNRNPA2B1, PI15, CMYA5, LIMCH1, PDCD4, NDUFAF8, GNG5B, IGSF21, CRABP2, ARHGAP20, SON, MT-ND1, THBS4, MN1, DKK3, SNRPN, UFL1, AHNAK2, PLS3, VIM, SIGIRR, THAP12, PRLR,
C1QTNF3, CCNH, COL4A4, BTD, ZMAT3, GDF10, CES1, ANGPTL7, PNRC1, IRF2BP2, ZBED6, BEX4, SMAP1, RNF130, CKB, TCEAL9, SVIL, YWHAE, EPHX1, RSF1, PPIA, PKM, PIGP, NINJ2, MAFB,
TMX4, CKS1B, PSIP1, ANXA2P2, SQSTM1, PRMT9, TUBB, C1R, SNURF, MYL12B, COL6A3, GPX3, RARRES2, MIDN, MFAP5, SLPI, PDE4B, KLF10, ARID4B, TPBG, HCFC1R1, GALNT5, ISL2, RBBP6, FOSL2,
PABPC3, PDE10A, TGFB1I1, RGS2, PTGS2, ATXN7L3B, USP34, PERP, MAP1A, PDLIM4, UBL3, CAVIN3, SYNPO2, FAM43A, MBNL1, SREK1, ANXA2, CALM1, ANK2, JUNB, CCN2, TRA2B, COL1A2, CDC5L, CCN5,
LEPR, CHD9, IKBIP, FAM171B, PLXDC2, GPX8, EGFLAM, IDS, IGFBP3, JUND, DTD1, SFPQ, PODN, LRRC15, EIF5AL1, HNRNPA1L2, DBI, TRIP6, GREM2, MRC2, SERPINE2, SLC2A3, ATN1, MRPL14, SCRG1,
KLK4, ITPRIPL2, PLP2, PBX1, ID2, GBP1, NNMT, CCL2, ZNF706, TMEM150A, VOPP1, MT-CYB, ATP6V0E1, PPP1R14B, LTBP1, PPDPF, CNN3, PPP1R12B, ADD3, MEIS2, LGALS1, CAV1, TPD52L1, CD79B, SLIT3,
TPST1, IL6ST, SBDS, NCOR2, IL18, GPBP1, CNTFR, TCEA1, PTPRA, LHFPL2, DSE, BCLAF1, ACAN, OLFML2B, RALGAPA1, MICOS13, MRPL17, HSPD1, PHLDA1, GYPC, SEC14L2, GABARAPL1, ANXA5, BPTF, BCL2,
TMOD1, TNC, COPRS, NEFL, CD9, OLFML1, ALKAL2, MT-ND4L, S100A16, FGL2, NAP1L5, GRAMD2B, CLIC1, IMPDH2, TSPO, DNAJB1, RIMS2, FNDC3A, FNDC1, ALDH1A3, UBE2B, TAGLN, TOPORS, ITGA10, EIF3E,
FXYD1, CTHRC1, NUDT10, AKIRIN1, TFPI, MNS1, TSPAN8, ZDBF2, GHR, ST13P5, VEGFA, CD8B2, GFRA1, PRKAR1A, GPC6, PGM5, B3GLCT, BTBD3, HSP90AB3P, RAMP2, DYNC2I2, CREB5, LGMN, KMT2A, PTGES3,
CYGB, CHD1, FKBP1A, ZNF503, ATP5MC1, S100A11, AEBP1, BTG1, ZFP36L1, RARRES1, NCOA7, GSE1, CAPG, GALNT15, PNISR, PTGFR, F3, IL11RA, BOC, STEAP1B, MEGF6, GTF2F2, AR, HSP90AA1, UBALD2,
PSMB7, NR1D1, ANKRD65, ATF3, SCARA3, SMOC2, CCDC85B, PDGFRL, SCX, WTIP, ABCC3, BLVRB, CPXM2, S100B, AKAP13, FAM133B, VAMP5, POGLUT3, ANGPT1, EYA4, HMGN2, TUT4, SH3KBP1, GTF3A, YPEL3,
UBE2D3, ROBO1, BEX1, MLF1, EDIL3, MSX1, RBBP7, IRF2BPL, MTURN, VGLL4, SSNA1, OAF, TMEM200C, ITM2B, PTPRG, TMEM119, BRD4, RSPO2, MT-ND3, SMOC1, TRIP11, PCM1, IL1R1, CUTA, LGALS3BP,
PHLDA2, RNPC3, SARAF, TPM2, PCSK1, FST, SIM1, SMAD5, GADD45B, CARHSP1, EMP2, NDFIP1, KCNE3, THY1, MYL6, COX7A2P2, DDIT4L, UBE2H, DCXR, CBR1, C3, BCL6, COL5A1, KLF4, HSP90AA4P,
SFRP4, TGFB2, RAB11FIP2, PPP1CB, CTBP2, MGARP, NPDC1, FXR1, LUM, TPGS1, ANG, EVA1B, CNN1, ECHDC2, RNF112, TENM3, VAT1, GPX1, PPP1R15A, PLCD3, CPE, MRPL51, AKAP12, NPM1, GBP3,
OLFML3, CADM2, INHBA, PABPC1, TRERF1, ARL2, SPOCK3, HSPG2, DST, ALDH2, SH3BP5, ADAM12, MFGE8, DDB2, FOSB, SEMA3C, PCNX4, ADH1A, RASD1, ZFP36L2, PALLD, EN1, THBS1, ZFP36, ZFAND5,
HNRNPA1, CEP290, SEMA3D, MMP23B, PTN, TXNRD1, RYBP, CILP2, LCA5, MAPRE1, PRR5, DUSP8, EIF1, COL4A5, PRRX1, S100A4, HLA-DRB3, ITGBL1, CRISPLD2, LMOD1, NFIL3, SCUBE2, CAV2, MICOS10, FTL,
DDX17, NEBL, PHIP, SFRP2, LTBP4, EIF4B, PARM1, TIMP1, CDH13, MTUS1, CYCS, TRIM23, TEAD1, TNXA, MT-ND4, WBP4, ENO1, CALU, MT-CO2, NFIB, LMO4, MRPL34, ACTG1, NEFM, IFITM3,
ZHX1, RBMX, CD151, KLF2, SNX9, TYMP, CTSK, FBLN1, ARPC2, PODNL1, GPHA2, GPRC5A, SMARCA5, EVI2A, WLS, IGF2, SPTSSA, RAB32, RIN2, GREM1, NRP2, IVNS1ABP, BEX3, FZD7, TPM4,
SERINC1, MT-CO3, MT1X, USP2, APCDD1, COX7A1, GAS1, CDH3, CTSH, STAG2, COL6A1, PLAGL1, ERRFI1, PHF3, ILK, MPC2, ARHGAP1, NLRP1, CIB2, DYNLL1, NPNT, SESN3, FKBP9, KLF13, JAG1,
IFI27L2, CHRDL1, BAZ2B, SPARCL1, ADH1B, AHNAK, HES1, HMCN2, ELOB, STC1, ECM2, F10, PDLIM3, CEBPD, BTG2, NOVA1, CSRNP1, NR4A2, ECM1, ATOX1, RNH1, ARHGEF10, EGR1, VASN, ACTN1,
DUSP23, HLA-DRB1, EHD2, CTTN, ATP6V0D1, HBB, MKNK2, IRF1, TOR1AIP1, GATD3, BOD1L1, GPNMB, PPP1R14A, FLNA, AP3S1, FGFR1OP2, SLC14A1, MRPS6, FAP, GNPDA1, PRDX4, UBB, EIF5, PGM2L1, CD44,
CTSA, FAS, GSTO1, CADM1, TRIM47, HBD, AMD1, CDC42EP1, PDLIM1, ID4, GAMT, REXO2, PPIC, BIN1, HIC1, CRIP1, BRI3, RTL8C, JUN, CD276, ENPP1, LGI4, ITGAV, GOLGB1, SRF,
RBM25
